# CD5L

Organism: Homo sapiens
Source: miEAA, NPInter mature

microRNAs (6):
hsa-miR-1185-5p, hsa-miR-1225-3p, hsa-miR-24-2-5p, hsa-miR-3074-3p, hsa-miR-3127-5p, hsa-miR-4323
